Organism: Danio rerio
Source: ZFIN single-gene phenotypes, by affected structure or process
Aspect: biological process

Genes whose perturbation gives this phenotype (6):
- tdgf1 (teratocarcinoma-derived growth factor 1): (disrupted) tdgf1<tz257/tz257> ZDB-PUB-081203-18
- sox32 (SRY-box transcription factor 32): (disrupted) sox32<ta56/ta56> ZDB-PUB-991102-11
- gdf3 (growth differentiation factor 3): (decreased occurrence) gdf3<pr05/pr05> ZDB-PUB-171117-7; (decreased occurrence) gdf3<pr05> ZDB-PUB-171117-7
- mixl1 (Mix paired-like homeobox): (process quality) mixl1<s9/s9> ZDB-PUB-000616-3; (process quality) mixl1<m425/m425> ZDB-PUB-000616-3
- smad1 (SMAD family member 1): (disrupted) WT + MO1-smad1 ZDB-PUB-070907-21
- dyrk1b (dual specificity tyrosine phosphorylation regulated kinase 1B): (process quality) WT + MO1-dyrk1b ZDB-PUB-091221-23

Further genes annotated to more specific terms (4):
eomesa, her5, med12, osr1

Phenotype: endoderm formation
The formation of the endoderm during gastrulation.
Identifier: GO:0001706
Parent terms: is a formation of primary germ layer; part of endoderm development
Child terms with annotated genes: endodermal cell differentiation (6)
